microRNA set: GUGUAGC
Species: Mus musculus
Database: miEAA, miRBase Seed family mature

microRNAs (1):
- mmu-miR-7065-5p
